# Innate lymphoid cell Type 2, Bone marrow

Organism: Homo sapiens
Source: CellMarker 2.0
Tissue: Bone marrow
Condition: normal

Marker genes (2):
- CCR4 (C-C motif chemokine receptor 4): reported as CD194; review (PMID 34193344)
- KLRB1 (killer cell lectin like receptor B1): reported as CD161; review (PMID 34193344)

Papers: The dual function of ILC2: From host protection to pathogenic players in type 3 asthma. Molecular aspects of medicine 2021 (PMID 34193344)
